guanyl ribonucleotide binding (GO:0032561)
Saccharomyces cerevisiae, YeastEnrichr library GO Molecular Function 2018

Set type: genes annotated to a Gene Ontology molecular function

Genes (40):
RHO4, NOG1, MSS1, RHO1, TUB4, RBG1, SEC4, TSR1, LSC1, TUB2, BUD4, RAS2, TEF1, FOL2, RHO2, TEF2, TUB1, CDC6, CDC3, ARL1, BMS1, GEM1, SHS1, ARF2, CDC11,
YLF2, ARF3, GTR2, RBG2, CDC42, FUN12, ARF1, SKI7, CDC12, RHO5, SRP101, RHO3, GCD11, SRP102, TUB3
